Organism: Homo sapiens
Source: Alliance of Genome Resources disease annotations
Evidence codes: IAGP association of genotype and phenotype; IEA electronic annotation

Associated genes (1):
- L2HGDH (L-2-hydroxyglutarate dehydrogenase): implicated via orthology, IEA based on L2hgdh (Mmu) | implicated, IAGP PMID:24573090; IAGP; IAGP PMID:24894778

Disease: L-2-hydroxyglutaric aciduria
An 2-hydroxyglutaric aciduria that involves damage to cerebellum affecting movement coordination resulting in problems with balance and muscle coordination (ataxia).
Identifier: DOID:0050574
Synonyms: L2HGA; L2HGDH-RELATED CONDITION; L-2-hydroxyglutaric acidemia; L-2-hydroxyglutaricacidemia
Parent terms: is a 2-hydroxyglutaric aciduria; is a cerebellar disease
